# leiomyosarcoma cell line

Organism: Homo sapiens
Source: Harmonizome dataset TISSUES Text-mining Tissue Protein Expression Evidence Scores
Set type: tissue
Association: protein-tissue associations from automated text-mining of biomedical literature
Measurement: association by text-mining

Genes (117):
- ADRA1B (adrenoceptor alpha 1B)
- ADRB2 (adrenoceptor beta 2)
- HRH1 (histamine receptor H1)
- ADORA1 (adenosine A1 receptor)
- HHAT (hedgehog acyltransferase)
- RGS8 (regulator of G protein signaling 8)
- RRAS2 (RAS related 2)
- ITGA7 (integrin subunit alpha 7)
- KNG1 (kininogen 1)
- ADCY2 (adenylate cyclase 2)
- NACC1 (nucleus accumbens associated 1)
- ADRB1 (adrenoceptor beta 1)
- PDLIM5 (PDZ and LIM domain 5)
- PLCD1 (phospholipase C delta 1)
- HNRNPD (heterogeneous nuclear ribonucleoprotein D)
- P2RY2 (purinergic receptor P2Y2)
- MMRN1 (multimerin 1)
- FCF1 (FCF1 rRNA-processing protein)
- THRSP (thyroid hormone responsive)
- AARS1 (alanyl-tRNA synthetase 1)
- EMILIN1 (elastin microfibril interfacer 1)
- MIR93 (microRNA 93)
- MCM7 (minichromosome maintenance complex component 7)
- HGF (hepatocyte growth factor)
- AR (androgen receptor)
- RPIA (ribose 5-phosphate isomerase A)
- GNA15 (G protein subunit alpha 15)
- GNA11 (G protein subunit alpha 11)
- NR3C1 (nuclear receptor subfamily 3 group C member 1)
- ELAVL4 (ELAV like RNA binding protein 4)
- ELAVL1 (ELAV like RNA binding protein 1)
- TP53 (tumor protein p53)
- PGR (progesterone receptor)
- GCNT4 (glucosaminyl (N-acetyl) transferase 4)
- ELAVL2 (ELAV like RNA binding protein 2)
- NF1 (neurofibromin 1)
- FBLN5 (fibulin 5)
- MIR21 (microRNA 21)
- RB1 (RB transcriptional corepressor 1)
- ADGRE5 (adhesion G protein-coupled receptor E5)
- GCNT1 (glucosaminyl (N-acetyl) transferase 1)
- ADRA2C (adrenoceptor alpha 2C)
- CDK6 (cyclin dependent kinase 6)
- GCNT2 (glucosaminyl (N-acetyl) transferase 2 (I blood group))
- BBC3 (BCL2 binding component 3)
- E2F1 (E2F transcription factor 1)
- WDR20 (WD repeat domain 20)
- HNRNPA1 (heterogeneous nuclear ribonucleoprotein A1)
- PDCD4 (programmed cell death 4)
- CNR1 (cannabinoid receptor 1)
- ADA (adenosine deaminase)
- SGPL1 (sphingosine-1-phosphate lyase 1)
- GSTA3 (glutathione S-transferase alpha 3)
- NME3 (NME/NM23 nucleoside diphosphate kinase 3)
- NME4 (NME/NM23 nucleoside diphosphate kinase 4)
- GSTA4 (glutathione S-transferase alpha 4)
- GSTA2 (glutathione S-transferase alpha 2)
- GSTA1 (glutathione S-transferase alpha 1)
- ADK (adenosine kinase)
- BDKRB1 (bradykinin receptor B1)
- WNT2 (Wnt family member 2)
- GRB2 (growth factor receptor bound protein 2)
- CALM3 (calmodulin 3)
- CALM2 (calmodulin 2)
- CALM1 (calmodulin 1)
- CA2 (carbonic anhydrase 2)
- MCRIP2 (MAPK regulated corepressor interacting protein 2)
- ZEB2 (zinc finger E-box binding homeobox 2)
- FMOD (fibromodulin)
- CYP2J2 (cytochrome P450 family 2 subfamily J member 2)
- CDKN2A (cyclin dependent kinase inhibitor 2A)
- PTEN (phosphatase and tensin homolog)
- ADRA1D (adrenoceptor alpha 1D)
- SSTR5 (somatostatin receptor 5)
- SQSTM1 (sequestosome 1)
- GPANK1 (G-patch domain and ankyrin repeats 1)
- TFAP2A (transcription factor AP-2 alpha)
- XPO1 (exportin 1)
- ITPR3 (inositol 1,4,5-trisphosphate receptor type 3)
- ADRA1A (adrenoceptor alpha 1A)
- SFRP1 (secreted frizzled related protein 1)
- ENG (endoglin)
- SKP2 (S-phase kinase associated protein 2)
- MET (MET proto-oncogene, receptor tyrosine kinase)
- KCNA5 (potassium voltage-gated channel subfamily A member 5)
- PDGFB (platelet derived growth factor subunit B)
- CEACAM1 (CEA cell adhesion molecule 1)
- MTOR (mechanistic target of rapamycin kinase)
- ELAVL3 (ELAV like RNA binding protein 3)
- NFIB (nuclear factor I B)
- SUCLG2 (succinate-CoA ligase GDP-forming subunit beta)
- NFIA (nuclear factor I A)
- SYNCRIP (synaptotagmin binding cytoplasmic RNA interacting protein)
- SRSF1 (serine and arginine rich splicing factor 1)
- SST (somatostatin)
- CDK2 (cyclin dependent kinase 2)
- TNS1 (tensin 1)
- GHSR (growth hormone secretagogue receptor)
- ESR1 (estrogen receptor 1)
- IRS2 (insulin receptor substrate 2)
- CCND1 (cyclin D1)
- PRL (prolactin)
- MAPK3 (mitogen-activated protein kinase 3)
- IRS1 (insulin receptor substrate 1)
- PARP1 (poly(ADP-ribose) polymerase 1)
- GNAQ (G protein subunit alpha q)
- DNAH8 (dynein axonemal heavy chain 8)
- ADORA2A (adenosine A2a receptor)
- TGM2 (transglutaminase 2)
- BIRC5 (baculoviral IAP repeat containing 5)
- KMT2A (lysine methyltransferase 2A)
- PFN2 (profilin 2)
- CDK4 (cyclin dependent kinase 4)
- NFIC (nuclear factor I C)
- NFIX (nuclear factor I X)
- SSTR4 (somatostatin receptor 4)
- NME2 (NME/NM23 nucleoside diphosphate kinase 2)
